# proteasome regulatory particle, base subcomplex

Organism: Mus musculus
Source: Gene Ontology annotations
Aspect: cellular component
Evidence codes: IBA biological aspect of ancestor; IEA electronic annotation; ISO sequence orthology

The subcomplex of the proteasome regulatory particle that directly associates with the proteasome core complex.

Genes annotated directly (3):
- Psmd5 (proteasome (prosome, macropain) 26S subunit, non-ATPase, 5): colocalizes with, IEA; ISO
- Psmd10 (proteasome (prosome, macropain) 26S subunit, non-ATPase, 10): colocalizes with, IEA; ISO
- Psmd9 (proteasome (prosome, macropain) 26S subunit, non-ATPase, 9): colocalizes with, IBA; IEA; ISO

Genes annotated directly: part of, IBA (9):
Psmc1, Psmc2, Psmc3, Psmc4, Psmc5, Psmc6, Psmd1, Psmd2, Psmd4

Identifier: GO:0008540
Parent terms: is a protein-containing complex; part of proteasome regulatory particle
